# LAMP5+ CRABP1+ Layer 5-6 GABAergic Neuron CL0000617

Organism: Homo sapiens
Source: Enrichr library Azimuth Cell Types 2021
Set type: marker genes of a cell type
Resource: https://azimuth.hubmapconsortium.org/

Genes (10):
- COL25A1 (collagen type XXV alpha 1 chain)
- CRABP1 (cellular retinoic acid binding protein 1)
- FBN2 (fibrillin 2)
- FREM2 (FRAS1 related extracellular matrix 2)
- KCNIP4 (potassium voltage-gated channel interacting protein 4)
- KIRREL1 (kirre like nephrin family adhesion molecule 1)
- LAMP5 (lysosome associated membrane protein 5)
- PDGFRA (platelet derived growth factor receptor alpha)
- PRELID2 (PRELI domain containing 2)
- SFRP1 (secreted frizzled related protein 1)
